Organism: Homo sapiens
Source: Harmonizome dataset GO Biological Process Annotations 2015
Set type: biological process

Genes (16):
ACVR1, ECE1, EYA1, FGF8, GATA3, ISL1, NKX2-5, NKX2-6, NKX3-1, PLXNA2, PTCH1, RIPPLY3, SIX1, SIX4, TBX1, TGFBR1

Set: pharyngeal system development
The process whose specific outcome is the progression of the pharyngeal system over time, from its formation to the mature structure. The pharyngeal system is a transient embryonic complex that is specific to vertebrates. It comprises the pharyngeal arches, bulges of tissues of mesoderm and neural crest derivation through which pass nerves and pharyngeal arch arteries. The arches are separated internally by pharyngeal pouches, evaginations of foregut endoderm, and externally by pharyngeal clefts, invaginations of surface ectoderm. The development of the system ends when the stucture it contributes to are forming: the thymus, thyroid, parathyroids, maxilla, mandible, aortic arch, cardiac outflow tract, external and middle ear. (Gene Ontology, GO_0060037)
Link: http://amigo.geneontology.org/amigo/term/GO:0060037
